Organism: Xenopus laevis
Source: Alliance of Genome Resources disease annotations
Evidence codes: IEA electronic annotation

Associated genes (4):
- cfd.L: implicated via orthology, IEA based on CFD (Hsa)
- cfb.S: implicated via orthology, IEA based on CFB (Hsa)
- c1s.L: implicated via orthology, IEA based on C1S (Hsa)
- cfb.L: implicated via orthology, IEA based on CFB (Hsa)

Further genes annotated to more specific terms (17):
- adamts13.L (ADAM metallopeptidase with thrombospondin type 1 motif 13 L homeolog)
- c2.L
- c3.L
- c3.S
- c4a.L
- c5.L
- c6.2.L
- c6.L
- c7.S
- c8a.L
- c8b.L
- c9.L
- cfh.L
- cfh.S
- cfi.L
- cfi.S
- cfp.L

Disease: complement deficiency
A primary immunodeficiency disease that is the result in a mutation of a gene encoding one of the thirty complement system proteins, produced predominantly in liver, which function to defend against infection and produce inflammation.
Identifier: DOID:626
Synonyms: complement deficiency disease; hereditary complement deficiency disease; inherited complement deficiency disease; inherited complement deficiency diseases
Parent terms: is a primary immunodeficiency disease
Child terms with annotated genes: complement factor I deficiency (2); complement component 2 deficiency (1); complement component 4A deficiency (1); complement component 6 deficiency (2); complement component 7 deficiency (1); type I complement component 8 deficiency (1); type II complement component 8 deficiency (1); complement component 9 deficiency (1); atypical hemolytic-uremic syndrome (9); X-linked properdin deficiency (1); complement component 5 deficiency (1); complement component 3 deficiency (2)
